positive regulation of T cell mediated immune response to tumor cell
Rattus norvegicus, Gene Ontology annotations

Any process that activates or increases the frequency, rate, or extent of a T cell mediated immune response to tumor cell.

Identifier: GO:0002842
Synonyms: positive regulation of T cell mediated immune response to tumour cell; positive regulation of T lymphocyte mediated immune response to tumor cell; positive regulation of T-cell mediated immune response to tumor cell; positive regulation of T-lymphocyte mediated immune response to tumor cell; up regulation of T cell mediated immune response to tumor cell; up-regulation of T cell mediated immune response to tumor cell
Parent terms: is a positive regulation of T cell mediated immunity; is a positive regulation of immune response to tumor cell; is a regulation of T cell mediated immune response to tumor cell
Regulates: positively regulates T cell mediated immune response to tumor cell
Child terms with annotated genes: positive regulation of T cell mediated cytotoxicity directed against tumor cell target (4)
Aspect: biological process
Evidence codes: IBA biological aspect of ancestor; IEA electronic annotation; ISO sequence orthology

Genes annotated directly (7):
- Klhl22 (kelch-like family member 22): involved in, ISO
- Prkaa1 (protein kinase AMP-activated catalytic subunit alpha 1): involved in, IEA; ISO
- Fbxo38 (F-box protein 38): involved in, IBA; IEA; ISO
- RT1-Db1 (RT1 class II, locus Db1): involved in, ISO
- Cd24 (CD24 molecule): acts upstream of or within, ISO
- Hspd1 (heat shock protein family D (Hsp60) member 1): involved in, ISO
- Ywhag (tyrosine 3-monooxygenase/tryptophan 5-monooxygenase activation protein, gamma): involved in, IEA; ISO

Further genes annotated to more specific terms (4):
Hspa1a, Hspa1b, Mr1, Slc22a13
